microRNA set: DAPK3
Species: Homo sapiens
Database: miEAA, NPInter mature

microRNAs (3):
- hsa-miR-3116
- hsa-miR-4267
- hsa-miR-93-3p
